Organism: Homo sapiens
Source: Enrichr library Rummagene kinases
Set type: gene sets mined from supplementary tables of open-access papers
Resource: https://rummagene.com/

Genes (13):
- LYN (LYN proto-oncogene, Src family tyrosine kinase)
- MAD2L1 (mitotic arrest deficient 2 like 1)
- MAF (MAF bZIP transcription factor)
- MAFF (MAF bZIP transcription factor F)
- MAML1 (mastermind like transcriptional coactivator 1)
- MAML2 (mastermind like transcriptional coactivator 2)
- MAML3 (mastermind like transcriptional coactivator 3)
- MAOA (monoamine oxidase A)
- MAP2K1 (mitogen-activated protein kinase kinase 1)
- MAP2K2 (mitogen-activated protein kinase kinase 2)
- MAP2K4 (mitogen-activated protein kinase kinase 4)
- MAP2K5 (mitogen-activated protein kinase kinase 5)
- MAP2K6 (mitogen-activated protein kinase kinase 6)

Gene list: PMC4122099-651954.f1.pdf-50-LYN LYN
Study: PMC4122099
